Organism: Homo sapiens
Source: Enrichr library Rummagene signatures
Set type: gene sets mined from supplementary tables of open-access papers
Resource: https://rummagene.com/

Labelled down (9):
FASTKD4 KCNN4 KLF10 NCOR2 PEX5 RAI2 SAR1B SMARCA4 ZSCAN18

Gene list: PMC5206422-3684875.f10.docx-0-Down-regulated mRNA
Study: PMC5206422
